Gene list: PMC7672319-mmc3.xlsx-Senescence MSigDB62-KAMMINGA SENESCENCE DN
Species: Homo sapiens
Database: Enrichr library Rummagene signatures
Study: PMC7672319
Set type: gene sets mined from supplementary tables of open-access papers
Resource: https://rummagene.com/

Labelled down (41):
- ABHD8 (abhydrolase domain containing 8)
- ALG10 (ALG10 alpha-1,2-glucosyltransferase)
- ALG10B (ALG10 alpha-1,2-glucosyltransferase B)
- ARHGAP28 (Rho GTPase activating protein 28)
- ARHGEF10L (Rho guanine nucleotide exchange factor 10 like)
- ARID1A (AT-rich interaction domain 1A)
- ATXN7L3B (ataxin 7 like 3B)
- CCAR1 (cell division cycle and apoptosis regulator 1)
- CLK2 (CDC like kinase 2)
- CPN1 (carboxypeptidase N subunit 1)
- DAGLB (diacylglycerol lipase beta)
- DDX54 (DEAD-box helicase 54)
- DHRSX (dehydrogenase/reductase X-linked)
- ELAVL1 (ELAV like RNA binding protein 1)
- EZH2 (enhancer of zeste 2 polycomb repressive complex 2 subunit)
- FHIT (fragile histidine triad diadenosine triphosphatase)
- GJB5 (gap junction protein beta 5)
- GNAO1 (G protein subunit alpha o1)
- GRP (gastrin releasing peptide)
- GTF2E1 (general transcription factor IIE subunit 1)
- HMGN1 (high mobility group nucleosome binding domain 1)
- ID1 (inhibitor of DNA binding 1)
- KCP (kielin cysteine rich BMP regulator)
- KPNB1 (karyopherin subunit beta 1)
- KYNU (kynureninase)
- LIN54 (lin-54 DREAM MuvB core complex component)
- MATCAP1 (microtubule associated tyrosine carboxypeptidase 1)
- MKI67 (marker of proliferation Ki-67)
- MLLT6 (MLLT6, PHD finger containing)
- NELFA (negative elongation factor complex member A)
- NOL9 (nucleolar protein 9)
- PLEKHA7 (pleckstrin homology domain containing A7)
- PLEKHG2 (pleckstrin homology and RhoGEF domain containing G2)
- PSD (pleckstrin and Sec7 domain containing)
- QTRT1 (queuine tRNA-ribosyltransferase catalytic subunit 1)
- RABAC1 (Rab acceptor 1)
- SUOX (sulfite oxidase)
- SVOP (SV2 related protein)
- TCEA3 (transcription elongation factor A3)
- THBS4 (thrombospondin 4)
- VPS18 (VPS18 core subunit of CORVET and HOPS complexes)
